GO term: histone H3K14 ubiquitin ligase activity
Species: Canis lupus familiaris
Database: Gene Ontology annotations
Description: Catalysis of the transfer of a ubiquitin molecule to histone 3 at the lysine-14 residue.
Identifier: GO:0140851
Synonyms: histone H3-K14 ubiquitin ligase activity; histone ubiquitin ligase activity (H3-K14 specific)
Parent terms: is a histone H3 ubiquitin ligase activity
Aspect: molecular function
Evidence codes: IEA electronic annotation

Genes annotated directly (2):
- UHRF1 (ubiquitin like with PHD and ring finger domains 1): enables, IEA
- PHF7 (PHD finger protein 7): enables, IEA
